Organism: Homo sapiens
Source: Orphanet rare diseases and associated genes

Associated genes (1):
- SLC25A26 (solute carrier family 25 member 26): disease-causing germline mutation(s) (loss of function), PMID:26522469

Disease: Neonatal severe cardiopulmonary failure due to mitochondrial methylation defect
A rare mitochondrial disease characterized by a variable clinical phenotype ranging from fetal hydrops and postnatal hypotonia, bradycardia, and respiratory failure, resulting in death in the neonatal period, to infantile onset of episodes of acute cardiopulmonary failure associated with severe lactic acidosis, and slowly progressive muscle weakness. Muscle biopsy shows reduced activity of mitochondrial complexes I, III, and IV.
Identifier: ORPHA:466784
Parent terms: is a Mitochondrial disorder due to a defect in mitochondrial protein synthesis; is a Mitochondrial substrate carrier disorder
